Organism: Homo sapiens
Source: Enrichr library PFOCR Pathways 2023
Set type: genes read from a pathway figure of a published paper
Resource: https://pfocr.wikipathways.org/

Genes (12):
BAMBI, DAXX, EPX, FER, INSR, LMO7, MET, NLK, OTP, SMAD3, SMAD4, TNF

Gene list: PMC5470961 F5
Study: PMC5470961
